Compounds and their targets, Probes & Drugs
Organism: Homo sapiens
Each line gives the genes, then the name.

GALC (inhibitor; covalent) -> PD195178
GALK1 (biochemical pActivity 5.38); AMPC (biochemical pActivity 5.55); TGR (biochemical pActivity 4.35) -> ML152
GALR1 (agonist; biochemical pActivity 5.68); GALR2 (agonist; biochemical pActivity 7.78); GALR3 (agonist; biochemical pActivity 6.7) -> galanin(2-11)
GALR1 (agonist; biochemical pActivity 7.48); GALR2 (agonist; biochemical pActivity 7.82) -> GALP(3-32) (human)
GALR1 (agonist; biochemical pActivity 8.0); GALR2 (agonist; biochemical pActivity 9.04); GALR3 (agonist; biochemical pActivity 7.9) -> galanin(2-29) (rat/mouse)
GALR1 (agonist; biochemical pActivity 8.77); GALR2 (agonist; biochemical pActivity 8.61) -> galanin(1-15)
GALR1 (agonist; biochemical pActivity 8.96); GALR2 (agonist; biochemical pActivity 8.78) -> galanin(1-11)
GALR1 (agonist; biochemical pActivity 9.11); GALR2 (agonist; biochemical pActivity 8.66); GALR3 (agonist; biochemical pActivity 6.5) -> galanin(1-16) (rat/mouse/pig)
GALR1 (agonist; biochemical pActivity 9.47) -> galanin(1-19) (human)
GALR1 (agonist; biochemical pActivity 9.87) -> PD144111
GALR1 (antagonist; biochemical pActivity 5.57) -> PD048847
GALR1 (antagonist; biochemical pActivity 5.77) -> Sch 202596
GALR1 (antagonist; biochemical pActivity 6.72); GALR2 (antagonist; biochemical pActivity 4.52) -> dithiipin-1,1,4,4-tetroxide analogue 7
GALR1 (biochemical pActivity 10.1); GALR2 (biochemical pActivity 9.22) -> GWTLNSAGYLLGPrPKPQQwFwLL-CONH2
GALR1 (biochemical pActivity 6.41; cellular pActivity 6.41); GALR2 (biochemical pActivity 7.32; cellular pActivity 7.32) -> Gal-B5
GALR1 (biochemical pActivity 7.6); GALR3 (biochemical pActivity 8.01); GALR2 (biochemical pActivity 9.02) -> GALANIN
GALR1 (biochemical pActivity 7.94); GALR2 (biochemical pActivity 8.71); GALR3 (biochemical pActivity 7.84) -> GALANIN (1-13)-BRADYKININ (2-9) AMIDE
GALR1 (biochemical pActivity 7.96); GALR2 (biochemical pActivity 7.46) -> [Sar1Ala]GAL-B2
GALR1 (biochemical pActivity 8.46); GALR2 (biochemical pActivity 7.28) -> GalB2
GALR1 (biochemical pActivity 8.46); GALR2 (biochemical pActivity 7.29) -> (Sar)WTLNSAGYLLGPKK(Lys-palmitoyl)K
GALR1 (biochemical pActivity 8.55; cellular pActivity 8.28); GALR2 (biochemical pActivity 7.76; cellular pActivity 7.65) -> [Sar1Gly]GAL-B2
GALR1 (biochemical pActivity 8.77); GALR2 (biochemical pActivity 7.8) -> [N-Ac,des-Sar]Gal-B2
GALR1 (biochemical pActivity 9.15); GALR2 (biochemical pActivity 7.83) -> (Sar)WTLNSAGYLLGPKK(Lys-octanoyl)K
GALR1 (biochemical pActivity 9.3); GALR2 (biochemical pActivity 7.69) -> (Sar)WTLNSAGYLLGPKK(Lys-MPEG4)K
GALR1 (biochemical pActivity 9.4); GALR2 (biochemical pActivity 7.62) -> (Sar)WTLNSAGYLLGPKKKK
GALR2 (agonist; biochemical pActivity 5.0); GALR1 (agonist; biochemical pActivity 4.47) -> GALMIC
GALR2 (agonist; biochemical pActivity 6.0); GALR3 (agonist; biochemical pActivity 6.0); GALR1 (agonist; biochemical pActivity 6.0) -> galanin(10-29) (pig)
GALR2 (agonist; biochemical pActivity 6.0); GALR3 (agonist; biochemical pActivity 6.0); GALR1 (agonist; biochemical pActivity 6.0) -> galanin(3-29) (pig)
GALR2 (agonist; biochemical pActivity 6.15); GALR1 (agonist; biochemical pActivity 5.78) -> galanin(10-29) (rat/mouse)
GALR2 (agonist; biochemical pActivity 6.15); GALR3 (agonist; biochemical pActivity 6.0); GALR1 (agonist; biochemical pActivity 6.0) -> galanin(3-29) (rat/mouse)
GALR2 (agonist; biochemical pActivity 6.7) -> galanin(5-29) (pig)
GALR2 (agonist; biochemical pActivity 7.16); GALR1 (agonist; biochemical pActivity 6.89) -> GALP(1-32) (human)
GALR2 (agonist; biochemical pActivity 8.64); GALR3 (biochemical pActivity 7.16); GALR1 (biochemical pActivity 9.4) -> [D-Trp2]galanin-(1-29)
GALR2 (agonist; biochemical pActivity 8.73); GALR1 (agonist; biochemical pActivity 7.55); GALR3 (agonist; biochemical pActivity 7.22) -> galanin(2-29) (pig)
GALR2 (agonist; biochemical pActivity 8.74; cellular pActivity 8.59); GALR3 (agonist; biochemical pActivity 7.16); GALR1 (agonist; biochemical pActivity 9.57; cellular pActivity 10.1) -> galanin(2-30) (human)
GALR2 (agonist; biochemical pActivity 9.46); GALR3 (agonist; biochemical pActivity 8.01); GALR1 (agonist; biochemical pActivity 9.81) -> GALANIN
GALR2 (agonist; biochemical pActivity 9.56); GALR1 (agonist; biochemical pActivity 9.07) -> PD086568
GALR2 (allosteric modulator; biochemical pActivity 9.16) -> CYM2503
GALR2 (antagonist; biochemical pActivity 8.7); GALR3 (antagonist; biochemical pActivity 8.08); GALR1 (antagonist; biochemical pActivity 9.07) -> C7
GALR2 (biochemical pActivity 6.66); GALR1 (biochemical pActivity 6.26) -> GwTLNSAGYLLGPHAVGNHRSFSDKNGLTS-CONH2
